Gene list: regulation of intracellular ph
Species: Homo sapiens
Database: Harmonizome dataset GO Biological Process Annotations 2015
Description: Any process that modulates the internal pH of a cell, measured by the concentration of the hydrogen ion. (Gene Ontology, GO_0051453)
Link: http://amigo.geneontology.org/amigo/term/GO:0051453
Set type: biological process

Genes (42):
- AQP11 (aquaporin 11)
- SLAMF8 (SLAM family member 8)
- RAB20 (RAB20, member RAS oncogene family)
- ATP6V0E1 (ATPase H+ transporting V0 subunit e1)
- ATP5F1B (ATP synthase F1 subunit beta)
- TCIRG1 (T cell immune regulator 1, ATPase H+ transporting V0 subunit a3)
- CLN5 (CLN5 lysosomal BMP synthase)
- TMEM165 (transmembrane protein 165)
- SLC26A3 (solute carrier family 26 member 3)
- SLC4A4 (solute carrier family 4 member 4)
- RAB38 (RAB38, member RAS oncogene family)
- SLC9A8 (solute carrier family 9 member A8)
- SLC4A11 (solute carrier family 4 member 11)
- NOX1 (NADPH oxidase 1)
- FASLG (Fas ligand)
- SLC4A5 (solute carrier family 4 member 5)
- ATP6V0E2 (ATPase H+ transporting V0 subunit e2)
- CLIC4 (CLIC family member 4)
- CLN3 (CLN3 lysosomal/endosomal transmembrane protein, battenin)
- RAB7A (RAB7A, member RAS oncogene family)
- CHP1 (calcineurin like EF-hand protein 1)
- SLC11A1 (solute carrier family 11 member 1)
- SLC4A3 (solute carrier family 4 member 3)
- ATP6V0A1 (ATPase H+ transporting V0 subunit a1)
- TTPA (alpha tocopherol transfer protein)
- SLC4A2 (solute carrier family 4 member 2)
- SLC4A8 (solute carrier family 4 member 8)
- ATP6V0A4 (ATPase H+ transporting V0 subunit a4)
- SLC4A10 (solute carrier family 4 member 10)
- CFTR (CF transmembrane conductance regulator)
- SLC4A7 (solute carrier family 4 member 7)
- SLC9A1 (solute carrier family 9 member A1)
- ATP6V1H (ATPase H+ transporting V1 subunit H)
- RAB39A (RAB39A, member RAS oncogene family)
- PPT1 (palmitoyl-protein thioesterase 1)
- CLCN3 (Cl-/H+ antiporter 3)
- SLC4A9 (solute carrier family 4 member 9)
- CLN6 (CLN6 transmembrane ER protein)
- ATP6V0A2 (ATPase H+ transporting V0 subunit a2)
- CA2 (carbonic anhydrase 2)
- SLC4A1 (solute carrier family 4 member 1 (Diego blood group))
- SLC26A6 (solute carrier family 26 member 6)
